# Roxatidine Acetate Action Pathway

Organism: Homo sapiens
Source: PathWhiz, Enrichment Map gene sets

Genes (10):
ATP4A, ATP4B, CA1, CCKBR, CHRM3, CLIC2, GAST, HRH2, SST, SSTR4

Identifier: PW000711
